MAPKAPK2 (MAPK activated protein kinase 2)
Homo sapiens, KEA3, PIPs library

Content: binding partners predicted by PIPs

Interacting proteins (9):
- MAPK11 (mitogen-activated protein kinase 11)
- JUN (Jun proto-oncogene, AP-1 transcription factor subunit)
- TRAF1 (TNF receptor associated factor 1)
- JUNB (JunB proto-oncogene, AP-1 transcription factor subunit)
- CDC23 (cell division cycle 23)
- MAPK14 (mitogen-activated protein kinase 14)
- RPS6KA5 (ribosomal protein S6 kinase A5)
- CREBBP (CREB binding lysine acetyltransferase)
- H4C1 (H4 clustered histone 1)
